# calcium ion sequestering activity

Organism: Canis lupus familiaris
Source: Gene Ontology annotations
Aspect: molecular function
Evidence codes: IBA biological aspect of ancestor; IEA electronic annotation

Binding to a calcium ion to prevent it from interacting with other partners or to inhibit its localization to the area of the cell or complex where it is active.

Genes annotated directly (3):
- HRC (histidine rich calcium binding protein): enables, IEA
- CASQ1 (calsequestrin 1): enables, IBA
- CASQ2 (calsequestrin 2): enables, IBA; IEA

Identifier: GO:0140314
Parent terms: is a metal ion sequestering activity
